# GOBP_NEGATIVE_REGULATION_OF_INTRACELLULAR_PROTEIN_TRANSPORT

Organism: Homo sapiens
Source: MSigDB 2026.2.Hs, GO biological process

negative regulation of intracellular protein transport

Members (20):
ALDH7A1, APOD, BARD1, CABP1, CD36, CHP1, FAM76B, FERMT1, MDFIC, NFKBIA, PARK7, RAB23, RANGAP1, SIRT6, SP100, SUFU, SUMO1, UFM1, YWHAB, YWHAE

Exact source: GO:0090317
